# algoneurodystrophy

Organism: Homo sapiens
Source: Harmonizome dataset DISEASES Text-mining Gene-Disease Association Evidence Scores
Set type: disease
Association: gene-disease associations from automated text-mining of biomedical literature
Measurement: association by text-mining

Genes (9):
- PDSS2 (decaprenyl diphosphate synthase subunit 2)
- LIN9 (lin-9 DREAM MuvB core complex component)
- LCAT (lecithin-cholesterol acyltransferase)
- GGT2P (gamma-glutamyltransferase 2, pseudogene)
- PPT1 (palmitoyl-protein thioesterase 1)
- GGT1 (gamma-glutamyltransferase 1)
- CALCA (calcitonin related polypeptide alpha)
- WARS1 (tryptophanyl-tRNA synthetase 1)
- NGF (nerve growth factor)
